Oocyte meiosis
Rattus norvegicus, miEAA, KEGG mature

microRNAs (14):
rno-let-7a-5p, rno-miR-1-3p, rno-miR-145-5p, rno-miR-16-5p, rno-miR-181d-3p, rno-miR-206-3p, rno-miR-24-3p, rno-miR-290, rno-miR-30c-5p, rno-miR-320-3p, rno-miR-34a-5p, rno-miR-350, rno-miR-378a-3p, rno-miR-499-5p
